microRNA set: UUAUCAG
Species: Homo sapiens
Database: miEAA, miRBase Seed family mature

microRNAs (1):
- hsa-miR-374a-3p
